GOBP_ANTIMICROBIAL_HUMORAL_IMMUNE_RESPONSE_MEDIATED_BY_ANTIMICROBIAL_PEPTIDE
Homo sapiens, MSigDB 2026.2.Hs, GO biological process

antimicrobial humoral immune response mediated by antimicrobial peptide

Exact source: GO:0061844

Members (141):
- DEFB127 (defensin beta 127)
- CXCL6 (C-X-C motif chemokine ligand 6)
- RNASE7 (ribonuclease A family member 7)
- S100A12 (S100 calcium binding protein A12)
- B2M (beta-2-microglobulin)
- VIP (vasoactive intestinal peptide)
- LEAP2 (liver enriched antimicrobial peptide 2)
- DEFB126 (defensin beta 126)
- HAMP (hepcidin antimicrobial peptide)
- CXCL11 (C-X-C motif chemokine ligand 11)
- H2BC8 (H2B clustered histone 8)
- PF4V1 (platelet factor 4 variant 1)
- CXCL14 (C-X-C motif chemokine ligand 14)
- CCL19 (C-C motif chemokine ligand 19)
- H2BC17 (H2B clustered histone 17)
- NPY (neuropeptide Y)
- CCL20 (C-C motif chemokine ligand 20)
- CX3CL1 (C-X3-C motif chemokine ligand 1)
- DEFB131A (defensin beta 131A)
- HTN1 (histatin 1)
- F2 (coagulation factor II, thrombin)
- H2BC12 (H2B clustered histone 12)
- CCL8 (C-C motif chemokine ligand 8)
- PGLYRP4 (peptidoglycan recognition protein 4)
- DMBT1 (deleted in malignant brain tumors 1)
- CXCL1 (C-X-C motif chemokine ligand 1)
- H2BC18 (H2B clustered histone 18)
- PLA2G1B (phospholipase A2 group IB)
- PGLYRP1 (peptidoglycan recognition protein 1)
- STATH (statherin)
- CALCA (calcitonin related polypeptide alpha)
- CCL24 (C-C motif chemokine ligand 24)
- CXCL5 (C-X-C motif chemokine ligand 5)
- BPIFA1 (BPI fold containing family A member 1)
- CCL28 (C-C motif chemokine ligand 28)
- DEFB103A (defensin beta 103A)
- LTF (lactotransferrin)
- KLK5 (kallikrein related peptidase 5)
- DEFA3 (defensin alpha 3)
- GNLY (granulysin)
- HMGN2 (high mobility group nucleosomal binding domain 2)
- DCD (dermcidin)
- CCL11 (C-C motif chemokine ligand 11)
- SPINK5 (serine peptidase inhibitor Kazal type 5)
- LGALS3 (galectin 3)
- CCL3L3 (C-C motif chemokine ligand 3 like 3)
- S100A7 (S100 calcium binding protein A7)
- RPL30 (ribosomal protein L30)
- CCL16 (C-C motif chemokine ligand 16)
- DEFB4A (defensin beta 4A)
- IL17A (interleukin 17A)
- CXCL8 (C-X-C motif chemokine ligand 8)
- CCL27 (C-C motif chemokine ligand 27)
- CCL26 (C-C motif chemokine ligand 26)
- CCL2 (C-C motif chemokine ligand 2)
- DEFB130A (defensin beta 130A)
- CCL5 (C-C motif chemokine ligand 5)
- PGLYRP3 (peptidoglycan recognition protein 3)
- CXCL9 (C-X-C motif chemokine ligand 9)
- H2BC13 (H2B clustered histone 13)
- REG3G (regenerating family member 3 gamma)
- RPL39 (ribosomal protein L39)
- CXCL3 (C-X-C motif chemokine ligand 3)
- H2BC7 (H2B clustered histone 7)
- H2BC15 (H2B clustered histone 15)
- H2BC4 (H2B clustered histone 4)
- H2BC26 (H2B clustered histone 26)
- CCL21 (C-C motif chemokine ligand 21)
- CCL17 (C-C motif chemokine ligand 17)
- POMC (proopiomelanocortin)
- MUC7 (mucin 7, secreted)
- KLK3 (kallikrein related peptidase 3)
- CXCL10 (C-X-C motif chemokine ligand 10)
- PPBP (pro-platelet basic protein)
- H2BC6 (H2B clustered histone 6)
- TOR2A (torsin family 2 member A)
- CCL23 (C-C motif chemokine ligand 23)
- H2BC3 (H2B clustered histone 3)
- HRG (histidine rich glycoprotein)
- CCL13 (C-C motif chemokine ligand 13)
- XCL1 (X-C motif chemokine ligand 1)
- RPS19 (ribosomal protein S19)
- H2BC21 (H2B clustered histone 21)
- CCL22 (C-C motif chemokine ligand 22)
- DEFA5 (defensin alpha 5)
- CCL14 (C-C motif chemokine ligand 14)
- ANG (angiogenin)
- TAC1 (tachykinin precursor 1)
- APP (amyloid beta precursor protein)
- CCL18 (C-C motif chemokine ligand 18)
- ELANE (elastase, neutrophil expressed)
- RNASE3 (ribonuclease A family member 3)
- DEFB103B (defensin beta 103B)
- KNG1 (kininogen 1)
- CXCL12 (C-X-C motif chemokine ligand 12)
- CAMP (cathelicidin antimicrobial peptide)
- CXCL2 (C-X-C motif chemokine ligand 2)
- HTN3 (histatin 3)
- PGC (progastricsin)
- GAPDH (glyceraldehyde-3-phosphate dehydrogenase)
- PF4 (platelet factor 4)
- CCL4 (C-C motif chemokine ligand 4)
- SEMG1 (semenogelin 1)
- REG3A (regenerating family member 3 alpha)
- REG1A (regenerating family member 1 alpha)
- DEFA1B (defensin alpha 1B)
- CCL7 (C-C motif chemokine ligand 7)
- H2BC11 (H2B clustered histone 11)
- DEFA4 (defensin alpha 4)
- NPPB (natriuretic peptide B)
- KRT6A (keratin 6A)
- H2BC14 (H2B clustered histone 14)
- CXCL13 (C-X-C motif chemokine ligand 13)
- H2BC19P (H2B clustered histone 19, pseudogene)
- ADM (adrenomedullin)
- RNASE6 (ribonuclease A family member 6)
- TSLP (thymic stromal lymphopoietin)
- KLK7 (kallikrein related peptidase 7)
- SPAG11B (sperm associated antigen 11B)
- CCL3 (C-C motif chemokine ligand 3)
- DEFA6 (defensin alpha 6)
- REG1B (regenerating family member 1 beta)
- CCL4L2 (C-C motif chemokine ligand 4 like 2)
- FAM3A (FAM3 metabolism regulating signaling molecule A)
- CCL25 (C-C motif chemokine ligand 25)
- DEFA1 (defensin alpha 1)
- NTS (neurotensin)
- CCL15 (C-C motif chemokine ligand 15)
- H2BC12L (H2B clustered histone 12 like)
- FAU (FAU ubiquitin like and ribosomal protein S30 fusion)
- IL17F (interleukin 17F)
- S100A9 (S100 calcium binding protein A9)
- DEFB1 (defensin beta 1)
- DEFB118 (defensin beta 118)
- GALP (galanin like peptide)
- H2BC10 (H2B clustered histone 10)
- H2BC9 (H2B clustered histone 9)
- H2BC5 (H2B clustered histone 5)
- XCL2 (X-C motif chemokine ligand 2)
- BPI (bactericidal permeability increasing protein)
- CCL1 (C-C motif chemokine ligand 1)
